# RPPH1 (ribonuclease P RNA component H1)

Organism: Homo sapiens
Source: LncTarD

Positively regulated targets (3):
- BCL2 (BCL2 apoptosis regulator): Esophageal cancer, chemosensitivity(-);cell proliferation(+);cell migration(+);apoptosis process(-); PMID 32351293
- TUBB3 (tubulin beta 3 class III): Colorectal cancer, interact with protein, cell metastasis(+);cell proliferation(+);epithelial to mesenchymal transition(+); PMID 31685807
- WNT2B (Wnt family member 2B): Non-small cell lung cancer, ceRNA(miR-326), cell invasion(+); PMID 32831924

Negatively regulated targets (2):
- BAX (BCL2 associated X, apoptosis regulator): Esophageal cancer, chemosensitivity(-);cell proliferation(+);cell migration(+);apoptosis process(-); PMID 32351293
- Caspase3: Esophageal cancer, chemosensitivity(-);cell proliferation(+);cell migration(+);apoptosis process(-); PMID 32351293
